Gene-disease associations from all sources, text mining included, DisGeNET
Organism: Homo sapiens

Hyperplasia of midface: MORC2, SPART, SATB2, STRADA
Hyperplasia of pancreatic islet beta cell: BDNF, GCG, IGFBP3
Hyperplasia of renal artery: REN
Hyperplasia of the femoral trochanters: TRPV4
Hyperplasia of the maxilla: SOX5, ZBTB11, WDR26
Hyperplasia of the premaxilla: TRIO
Hyperplasia of tonsils: PDLIM7, CXCL8, TRBV20OR9-2
Hyperplastic callus formation: IFITM5
Hyperplastic colonic polyposis: APC, BMPR1A, GREM1
Hyperplastic gingivitis: MT1A, NTRK1, MAP2K6
Hyperplastic labia majora: PMM2
Hyperplastic tooth follicle: MMP3
Hyperprolinemia: PRODH, ALDH4A1, SLC7A7, SLC25A22
Hyperprolinemia type 2: ALDH4A1, ALDH7A1, PLPBP
Hyperprostaglandinuria: KCNJ1, SLC12A1
Hyperproteinemia: CCND1, ALB, B2M
Hyperprothrombinemia: F2, APC, CPB2, PROC
Hyperreactio luteinalis: FSHR
Hyperreflexia proximally: FLRT1, KLC2
Hyperreninemic hypoaldosteronism: CYP11B2
Hypersarcosinuria: SARDH
Hypersegmentation of neutrophil nuclei: FTCD
Hypersegmentation of proximal phalanx of second finger: GDF5
Hypersegmentation of proximal phalanx of third finger: GDF5
Hypersensitivity reaction mediated by immune complex: C3, CD22, CD72
Hypersomnia with Periodic Respiration: BCHE
Hypersomnia, Post-Traumatic: HCRT
Hypersomnia, Recurrent: TRPV4, PER2
Hypertelorism, Severe, With Midface Prominence, Myopia, Mental Retardation, And Bone Fragility: IRX5
Hypertelorism/telecanthus: ACTG1
Hypertension associated with pheochromocytoma: PRKAR1A, SDHB, SDHC, SDHD
Hypertension in old age: APOE
Hypertension with albuminuria: REN
Hypertension, Diastolic, Resistance to: KCNMB1
Hypertension, Early-Onset, Autosomal Dominant, with Severe Exacerbation in Pregnancy: NR3C2
Hypertension, Goldblatt: NOS3, TRIP11, REN, TLR4
Hypertensive Encephalopathy: BDNF, PPARA, NR3C1, NR3C2
Hypertensive cardiomyopathy: ANGPT2, VPS51, LOX
Hypertensive cerebrovascular disease: ACE, REN
Hypertensive emergency: REN, ACE, RAPGEF5, ACE2
